GO term: endoplasmic reticulum tubular network formation
Species: Xenopus laevis
Database: Gene Ontology annotations
Description: The aggregation, arrangement and bonding together of a set of components to form the endoplasmic reticulum (ER) tubular network. The ER tubular network is the ER part that comprises the membranes with high curvature in cross-section.
Identifier: GO:0071787
Synonyms: endoplasmic reticulum tubular network assembly; ER tubular network assembly; ER tubular network formation
Parent terms: is a cellular component assembly; is a endoplasmic reticulum tubular network organization
Aspect: biological process
Evidence codes: IEA electronic annotation

Genes annotated directly (1):
- zfyve27.L (zinc finger FYVE domain containing 27 L homeolog): acts upstream of or within, IEA
